PRKACA messenger RNA (PRKACA mRNA)
Therapeutic Target Database, patented-recorded target

Gene: PRKACA
Synonyms: cAMP-dependent protein kinase catalytic subunit alpha (mRNA); PKACA (mRNA); PKA C-alpha (mRNA)
Class: mRNA target
EC number: EC 2.7.11.11
Function: Regulates the abundance of compartmentalized pools of its regulatory subunits through phosphorylation of PJA2 which binds and ubiquitinates these subunits, leading to their subsequent proteolysis. Phosphorylates CDC25B, ABL1, NFKB1, CLDN3, PSMC5/RPT6, PJA2, RYR2, RORA and VASP. RORA is activated by phosphorylation. Required for glucose-mediated adipogenic differentiation increase and osteogenic differentiation inhibition from osteoblasts. Involved in the regulation of platelets in response to thrombin and collagen; maintains circulating platelets in a resting state by phosphorylating proteins in numerous platelet inhibitory pathways when in complex with NF-kappa-B (NFKB1 and NFKB2) and I-kappa-B-alpha (NFKBIA), but thrombin and collagen disrupt these complexes and free active PRKACA stimulates platelets and leads to platelet aggregation by phosphorylating VASP. Prevents the antiproliferative and anti-invasive effects of alpha-difluoromethylornithine in breast cancer cells when activated. RYR2 channel activity is potentiated by phosphorylation in presence of luminal Ca(2+), leading to reduced amplitude and increased frequency of store overload-induced Ca(2+) release (SOICR) characterized by an increased rate of Ca(2+) release and propagation velocity of spontaneous Ca(2+) waves, despite reduced wave amplitude and resting cytosolic Ca(2+). PSMC5/RPT6 activation by phosphorylation stimulates proteasome. Negatively regulates tight junctions (TJs) in ovarian cancer cells via CLDN3 phosphorylation. NFKB1 phosphorylation promotes NF-kappa-B p50-p50 DNA binding. Involved in embryonic development by down-regulating the Hedgehog (Hh) signaling pathway that determines embryo pattern formation and morphogenesis. Prevents meiosis resumption in prophase-arrested oocytes via CDC25B inactivation by phosphorylation. May also regulate rapid eye movement (REM) sleep in the pedunculopontine tegmental (PPT). Phosphorylates APOBEC3G and AICDA. Isoform 2 phosphorylates and activates ABL1 in sperm flagellum to promote spermatozoa capacitation. Phosphorylates HSF1; this phosphorylation promotes HSF1 nuclear localization and transcriptional activity upon heat shock. Phosphorylates a large number of substrates in the cytoplasm and the nucleus.

Drugs by highest clinical status
Patented: VFEDEOUBYBLDKN-AAFJCEBUSA-N (inhibitor); XHPNYYOUZWOWNT-PYUWXLGESA-N (inhibitor); AGGGWZCOULSEER-PYUWXLGESA-N (inhibitor)
Terminated: BALANOL (inhibitor)
Investigative: ISIS 102633; ISIS 102604; ISIS 102619; ISIS 102462; ISIS 102563; ISIS 102490; ISIS 102664; ISIS 102584; ISIS 102629; ISIS 102614; ISIS 102450; H-89 (inhibitor); ISIS 102558; ISIS 102599; ISIS 102676; ISIS 102486; ISIS 102668; ISIS 102454; ISIS 102466; ISIS 102609; ISIS 102478; ISIS 102624; ISIS 102660; ISIS 102458; ISIS 102482; NM-PP1 (inhibitor); Ro-4396686 (inhibitor); 4-[(3,5-diamino-1H-pyrazol-4-yl)diazenyl]phenol (inhibitor)
